amino acid transmembrane transport
Xenopus laevis, Gene Ontology annotations

The process in which an amino acid is transported across a membrane.

Identifier: GO:0003333
Synonyms: amino acid membrane transport
Parent terms: is a amino acid transport; is a transmembrane transport
Child terms with annotated genes: aspartate transmembrane transport (1); L-alpha-amino acid transmembrane transport (20); basic amino acid transmembrane transport (2)
Aspect: biological process
Evidence codes: IEA electronic annotation

Genes annotated directly: acts upstream of or within, IEA (5):
slc7a8.S, slc7a5.S, slc7a13.S, slc7a8.L, slc7a5.L

Further genes annotated to more specific terms (21):
- lrrc8e.L (leucine rich repeat containing 8 VRAC subunit E L homeolog)
- slc17a7.S (solute carrier family 17 (vesicular glutamate transporter), member 7 S homeolog)
- slc1a2.L (solute carrier family 1 member 2 L homeolog)
- slc1a3.L (solute carrier family 1 member 3 L homeolog)
- slc1a3.S (solute carrier family 1 member 3 S homeolog)
- slc1a5.L (solute carrier family 1 member 5 L homeolog)
- slc1a5.S (solute carrier family 1 member 5 S homeolog)
- slc1a6.L (solute carrier family 1 (high affinity aspartate/glutamate transporter), member 6 L homeolog)
- slc1a6.S (solute carrier family 1 (high affinity aspartate/glutamate transporter), member 6 S homeolog)
- slc1a7.L (solute carrier family 1 (glutamate transporter), member 7 L homeolog)
- slc1a7.S (solute carrier family 1 (glutamate transporter), member 7 S homeolog)
- slc25a29.L (solute carrier family 25 (mitochondrial carnitine/acylcarnitine carrier), member 29 L homeolog)
- slc25a29.S (solute carrier family 25 (mitochondrial carnitine/acylcarnitine carrier), member 29 S homeolog)
- slc7a11.L (solute carrier family 7 member 11 L homeolog)
- slc7a11.S (solute carrier family 7 member 11 S homeolog)
- slc7a2.2.L (solute carrier family 7 (cationic amino acid transporter, y+ system), member 2, gene 2 L homeolog)
- slc7a6.L (solute carrier family 7 (amino acid transporter light chain, y+L system), member 6 L homeolog)
- ttyh1.L (tweety family member 1 L homeolog)
- ttyh1.S (tweety family member 1 S homeolog)
- ttyh2.S (tweety family member 2 S homeolog)
- ttyh3.S (tweety family member 3 S homeolog)
